MP:0002083 premature death
Mus musculus, Enrichr library MGI Mammalian Phenotype 2017

Set type: genes associated with a phenotype

Genes (834):
Slc17a7, Chd7, Sptbn1, Sall4, Lamp2, Tbx3, Fga, Atp8a2, Slc4a2, Ndrg1, Cfc1, Nphp3, Oca2, Tgfbr2, Dcx, Rps27l, Pfkm, Kcnj6, THUMPD3-AS1, Actb, Fbxo4, Tnfrsf11a, Myh11, Ophn1, Stk36,
Kif22, Slc2a4, Trpm6, Ikzf1, Atm, Crhr1, Fbxl20, Tfcp2l1, Slc4a1, Muc2, Inha, Bpnt1, Met, Sqstm1, Cys1, Sulf2, Abl1, Opa3, Ncoa3, Rgn, Itga11, Itsn1, Slc9a1, Scarb2, E2f1,
Kdm6a, Anp32b, Npr3, Cplx1, Wnt3a, Acss1, Ctsf, Edn2, Pkd2, Sp4, Surf1, Ptgs2, Kcnj8, Ntrk1, Htt, Sv2a, Tbce, Cftr, Dazap1, Hpse2, Eng, Kl, Chfr, Ptprd, E2f5,
Timp3, Fus, Atxn7, Notch3, Pten, Gsx1, Itpr1, Aqp11, Kif26a, Mcoln1, Otx2, Hmox1, Slc4a10, Atxn1, Jak3, Ecm1, Nek1, Rassf9, Atn1, Prdx1, Scn1b, Psen1, Rock1, Bicd2, Ap1m2,
Nfkb2, Inpp5d, Serpinc1, Klf3, Pla2g6, Glra1, Rfx4, Slc6a5, Chrne, Csrp3, Sgms1, Cavin3, Rasal2, Ass1, Rasa3, Zfp521, Per2, Muc5b, Lyn, Relb, Uchl1, Hip1, Sirt7, Gja1, Enpp1,
Lig4, Meg3, Ctsg, Amph, Tsc1, Cubn, Gad2, Magi2, Ackr3, Socs7, Sgcg, Gars1, Bhlha15, Ighm, Pax8, Napa, Gpt2, Cdkn2b, Otc, Mtus1, Napb, Errfi1, Fas, Slc19a3, Rarg,
Fads1, Foxa2, Tank, Tle5, Ctc1, Pdgfa, Nos1, Acadvl, Pdgfra, Ptpn2, Rps7, Ank, Cd2ap, Gadd45a, Eaf2, Ttn, Pax5, Braf, Jak2, Zdhhc13, Fgfr3, Vip, Ptpn6, Msi1, Map3k14,
Agrn, Tor1a, Rrm2b, Prnp, Tgfbr1, Zic3, Atp6v0a4, Tsil, Ndufs6, Lactb2, Fezf2, Sox10, Nodal, Scn1a, Pik3r1, Ctnnb1, Rel, Cacna1a, Agr2, Lepr, Rassf2, Dnajc3, Gabbr2, Cntnap1, Htr2c,
Klhl20, Idua, Oxr1, Lama2, Rbbp8, Tert, Pou4f3, Gnptab, Thrb, Otx1, Cdkn1b, Nfkb1, Fzd4, Akt1, Cbs, Lyz1, Arx, Mecp2, Sav1, Hbegf, Lmx1a, Smad3, Musk, Rad50, Mapk3,
Kcnab2, Setbp1, Capn5, Lhx3, Pura, Kitl, Hsd17b2, Sgcd, Drd1, Flna, Hprt1, Pcsk2, Arhgdia, Arid4a, Ngf, Ace, Bcat2, Apaf1, Casp3, Hcn2, Cnr1, Il4ra, Mef2a, Gucy1b1, Npc2,
Nlk, Edaradd, Ppm1d, Des, Adam17, Aire, Chuk, Slc26a3, Rhbdf1, Ppp3ca, Snx10, Hr, Slc26a2, Atp2a2, Ercc1, Pts, Cnp, Ebf1, Stag1, Snap91, Ids, Pold1, Dmrt3, Bcl2, Npr1,
Atrn, Mapkapk5, Apoe, Ednrb, Ank3, Plp1, Ndfip1, Tlr2, Mthfr, Abcb1b, E2f3, Chordc1, Lmod2, Abcc9, Ank1, Myl2, Dnajc5, Inhba, Fcgr2b, Nat8l, INS, Ing1, Zfp106, Grn, Zfp24,
Ung, Ar, Asph, Wasf1, Aspa, Rb1, Ndufs4, Sgpl1, C1qa, Sos1, Ro60, Recql4, Hyal2, Pik3c2a, Fxr1, Sema3a, Xdh, Srgap3, Rock2, Spta1, Stx1b, Fhit, Mdm2, Mcm2, Aggf1,
F7, Gstz1, Qki, Plcg2, Fgf23, Bsn, Irf8, Flnb, Hax1, Bmi1, Col4a4, Aprt, Ctsd, Kcnma1, Grin1, Map1b, Ikzf3, Ostm1, Tnfsf11, Acvrl1, Trp73, Gata1, Plg, Brca2, Zic5,
Slc1a2, Cxcl12, Gabrb3, Asxl2, Slc40a1, Polg, Col4a1, Gne, Zbtb20, Vdr, Fzd9, Dbh, Hgsnat, Lat, Tpp1, Msh2, Hspg2, F13a1, Alox15, Nos3, Dand5, Fkbp1b, Apc, Hoxc4, Rassf1,
Spry1, Tle4, Slit3, Lgi1, Kcnq2, Lpin1, Cebpa, Strbp, Atp1a3, Ntan1, Cd47, Ndrg2, Cycs, Clcn3, Tgm2, Sgsh, Aff2, Col4a5, Tet2, Mlh1, Naglu, F9, Gfi1, TP63, Slc7a7,
Cux1, Pkhd1, Csf1, Fxn, Trp53bp1, Becn1, Col4a3, Cfh, Itgb3, Pclo, Zeb1, Tyr, C9orf72, Terc, Ptpn22, Hgs, Slc29a3, Bmal1, Cacna2d2, Efemp1, Wt1, Socs1, Ercc2, Irs1, Thra,
Tlx2, Thbs2, Agl, Sh3bp2, Mir146, Asah1, Tnnt2, Tgfbi, Mir9-2, Serp1, F3, Nkx2-2, Tpt1, Flt3, Rbm38, Cln8, Pdcd1, Samd4, Senp2, Iqgap2, Cebpe, Hba, Cisd2, Mgp, Zfhx3,
GULOP, Tusc2, Rims2, Smarcad1, Kit, Degs1, Scn5a, Ctsa, Dnmt3a, Dnase1, Slc5a1, Itgb2, Actn4, Rara, Mitf, Slc30a5, Epb41l3, Clp1, Kif27, Acadl, Bub1b, Gusb, Trim37, Kat6a, Mta2,
Cdkn2a, Lbr, Gstk1, CMAHP, Kirrel1, Cyld, Tcf3, Elk3, Itpkb, B4galt1, Ercc5, Ulk4, Foxn1, Nfia, Foxp3, Gnai2, Smpd1, Fbn1, Lrrc7, Cap2, Slc22a5, Fancm, Tnf, Slc7a10, Kras,
Drd2, Bdkrb2, Foxf1, Pms2, Msra, Id4, Ntrk3, Ppib, Pax7, Nherf1, Cdk5r1, Nabp2, Glb1, Ca12, Prop1, Timm23, Ptprc, Adgrf5, Neurod4, Hexb, Fbxo41, Tnfaip3, Pi4k2a, App, Pfdn1,
Gata2, Irf2, Tax1bp1, Fkbp1a, Cav1, Gsn, Nek8, Slc6a3, Ss18l1, Actg1, Bcl2l11, Zmpste24, Tk1, Prdm2, Dab1, Rad23b, Clpp, Slc52a3, Wnt9b, S1pr2, Dnm1, Stk11, Pparg, Gli2, Rint1,
Trib2, Zic1, Cln3, Usp14, Sp6, Prkdc, Foxp2, Efnb2, Mir128-2, Mmp14, Slc18a2, Med30, Irs2, Lama5, Igf1, Il10, Akap10, Trim54, Cripto, Etv1, Scn8a, Rpa1, Klk4, Hnf1a, Nfe2l2,
Bmp7, Rela, Hydin, En1, Mgrn1, Rxrg, Pkd1, Ggt1, Grm1, Tns2, Cbx2, Scyl1, SIAH1, Cacna1c, Neurod2, Npr2, Ighmbp2, Snap25, Mcph1, Uox, Asl, Dlx1, Mbp, Akap12, Man2a1,
Lgr4, Zfp36, Dll1, Camk4, Helt, Smad4, Sox1, Hsd17b4, Pmm2, Icam1, Sall1, Kcnq3, Runx2, Gabbr1, Pole, Vax1, Acta1, Ptch1, Hmgb1, Aqp2, Zfp148, Ank2, Gabra1, Bicc1, Pcgf2,
Prkcd, Gnpat, Sh3pxd2a, Ret, Pdcd4, Tnfrsf13b, Gnao1, Samd9l, Src, Acd, Camk2a, Pax6, Abca5, Ache, Slc17a5, Drgx, Inpp4a, Lipa, Tph2, Aurkb, Slc3a1, Rbl1, Cacnb4, Nipbl, Nedd4l,
Prkn, Edn3, Gbe1, Ppt1, Mzf1, Spry2, Gcg, Dnajc11, Sirt1, C11ORF63, Ccdc88a, Cdon, Myc, Zfp423, Eef1a2, Foxo3, Cldn4, Nos2, Bad, Tnip1, Glis2, Mboat7, Cdkn1a, Il2ra, Lhx8,
Phip, Nfic, Large1, Adamts13, Lrig2, Atad1, Bcs1l, Spr, Spi1, Wwox, Tpo, Nhlh1, Chrnb2, Tcra, Atad5, Cd22, Clcn7, Col1a1, Bckdk, Golm1, Ppp1r13l, Sptbn4, Usf2, Gpx7, Cln6,
Plau, Nrp1, Mtss1, Il2, Ica1, Agpat2, Fzr1, Hoxb2, Prkg1, Vamp8, C1galt1, Gdf7, Noto, Lep, Itga7, Tcirg1, Sptb, Tshr, Fn1, Kcna2, Uqcrfs1, Gng3, Kcna1, Selenop, Runx1t1,
Hadhb, Cask, Cox7a1, E2f2, Chrna3, Ahr, Egfr, Dst, Crebbp, Reln, Fig4, Rab8a, Mxi1, Sox2, Ugt8a, Hoxb8, Msh6, Cetn2, Mcm4, Epm2a, Nfkbia, Tpbg, Men1, Psap, Bcl6,
Fos, Clcn1, Kdm5b, Top3b, Ifng, Vti1b, Aga, Smn1, Cebpb, Tgfb1, Ssbp2, Ppt2, Cul9, Odad2, Tenm3, Npc1, Htr3a, Hey2, Clec1b, Cdk5rap2, Ext1, Nr5a1, Atcay, Npas4, Atp7a,
Rnd3, Exo1, Asxl1, Bdnf, Sulf1, Mpz, Myb, Gan, Rnf8, HLA-DQB1, Fasl, Abcg5, Casr, E2f4, Myo5a, Ptpn11, Gap43, Kmt2a, Col3a1, Ldb3, Lmna, Neu1, Fen1, Irag1, B3gnt5,
Cdkn2c, Gldc, Ptprs, Col10a1, Wwtr1, G6pc1, Ninj1, Atr, Usp18, HLA-DMA, Celf4, Sumf1, Trpc3, Cecr2, Klf8, Sirt6, Plod1, Sod1, Gria2, Slc19a2, Hsd11b2, Galc, Raf1, Vkorc1, Il2rb,
Twsg1, Il6st, Trak1, Acan, Papss2, Bloc1s6, Mtm1, Chd2, Smarcb1
